iModulon: Fe-related-3 iModulon
Species: Escherichia coli K-12 MG1655
Database: iModulonDB, dataset precise815
Category: Metal Homeostasis
Method: independent component analysis of an RNA expression compendium
Expression variance explained: 0.23%

Member genes:
- entE (b0594): 2,3-dihydroxybenzoate-AMP ligase [Secondary metabolites biosynthesis, transport, and catabolism]
- entB (b0595): enterobactin synthase component B [Secondary metabolites biosynthesis, transport, and catabolism]
- entA (b0596): 2,3-dihydro-2,3-dihydroxybenzoate dehydrogenase [Lipid transport and metabolism]
- entH (b0597): proofreading thioesterase in enterobactin biosynthesis [Secondary metabolites biosynthesis, transport, and catabolism]
- efeU (b4490): inactive ferrous iron permease EfeU, N-terminal fragment
- efeO (b1018): ferrous iron transport system protein EfeO [Inorganic ion transport and metabolism]
- efeB (b1019): heme-containing peroxidase/deferrochelatase [Inorganic ion transport and metabolism]
- phoH (b1020): ATP-binding protein PhoH [Signal transduction mechanisms]
- ynfM (b1596): putative transporter YnfM [Amino acid transport and metabolism]
- yoeA (b4582): CP4-44 prophage; TonB-dependent receptor plug domain-containing protein YoeA [Inorganic ion transport and metabolism]
